Module: TBA (M151)
Species: Homo sapiens
Database: Blood transcription modules (Li and others, 2014)

Genes (10):
ADAM12, BCL11B, GREM1, HHIP, INHBA, PRKCH, RORA, SMAD1, TIAM1, ZNF521
